# mitral valve insufficiency

Organism: Rattus norvegicus
Source: Rat Genome Database disease ontology annotations
Evidence codes: ISO sequence orthology

Backflow of blood from the LEFT VENTRICLE into the LEFT ATRIUM due to imperfect closure of the MITRAL VALVE. This can lead to mitral valve regurgitation.

Genes annotated directly (20):
- Col2a1 (collagen type II alpha 1 chain): ISO from ClinVar
- Creld1 (CRELD disulfide isomerase 1): ISO from ClinVar PMID:25741868
- Abca4 (ATP binding cassette subfamily A member 4): ISO from ClinVar
- Fbn1 (fibrillin 1): ISO from ClinVar PMID:10874320
- Sos1 (SOS Ras/Rac guanine nucleotide exchange factor 1): ISO from ClinVar PMID:17143285
- Cftr (CF transmembrane conductance regulator): ISO from ClinVar PMID:1695717
- Tsc2 (TSC complex subunit 2): ISO from ClinVar PMID:18792920
- Tgfb3 (transforming growth factor, beta 3): ISO from ClinVar PMID:28492532
- Nkx2-5 (NK2 homeobox 5): ISO from ClinVar PMID:25741868
- Med12 (mediator complex subunit 12): ISO from ClinVar PMID:25741868
- Rbm20 (RNA binding motif protein 20): ISO from ClinVar PMID:25741868
- Dysf (dysferlin): ISO from ClinVar PMID:11468312
- Nf1 (neurofibromin 1): ISO from ClinVar PMID:10712197
- Tab2 (TGF-beta activated kinase 1/MAP3K7 binding protein 2): ISO from ClinVar PMID:25741868
- Myh7 (myosin heavy chain 7): ISO from ClinVar PMID:15769782
- Sall1 (spalt-like transcription factor 1): ISO from ClinVar PMID:28492532
- Hnf1a (HNF1 homeobox A): ISO from ClinVar PMID:25741868
- Tnxb (tenascin XB): ISO from ClinVar PMID:25741868
- Lmcd1 (LIM and cysteine-rich domains 1): ISO from CTD PMID:26301497
- Mecp2 (methyl CpG binding protein 2): ISO from ClinVar PMID:11309367

Further genes annotated to more specific terms (7):
Chd7, Dnah11, Ep300, Kif1a, Map3k7, Prkaca, Tgfb2

Identifier: DOID:11502
Synonyms: congenital insufficiency of mitral valve; congenital mitral insufficiency; congenital mitral malformation; congenital mitral regurgitation; mitral incompetence; mitral insufficiency
Parent terms: is a mitral valve disease
Child terms with annotated genes: cardiospondylocarpofacial syndrome (1); Forney Robinson Pascoe Syndrome (1); Complete Atrioventricular Septal Defect (6)
